GO term: phosphatidylinositol 3-kinase complex, class III, type I
Species: Danio rerio
Database: Gene Ontology annotations
Description: A class III phosphatidylinositol 3-kinase complex that is involved in autophagy. In budding yeast, this complex consists of Vps30p, Vps34p, Apg14p and Vps15p.
Identifier: GO:0034271
Synonyms: autophagy-specific phosphatidylinositol 3-kinase (PtdIns3K) complex
Parent terms: is a phosphatidylinositol 3-kinase complex, class III
Aspect: cellular component
Evidence codes: IBA biological aspect of ancestor

Genes annotated directly (1):
- becn1 (beclin 1, autophagy related): part of, IBA
